# C1QTNF3

Organism: Homo sapiens
Source: miEAA, miRTarBase mature

microRNAs (9):
- hsa-miR-1288-5p
- hsa-miR-192-5p
- hsa-miR-215-5p
- hsa-miR-33a-3p
- hsa-miR-409-3p
- hsa-miR-4326
- hsa-miR-4330
- hsa-miR-5100
- hsa-miR-670-3p
